Immune cell, Undefined, Basal cell carcinoma
Homo sapiens, CellMarker 2.0

Cell Ontology: CL:0000738
Papers: c-FOS drives reversible basal to squamous cell carcinoma transition. Cell reports 2021 (PMID 34610301)
Tissue: Undefined
Condition: Basal cell carcinoma

Marker genes (1):
- PTPRC (protein tyrosine phosphatase receptor type C): experiment (PMID 34610301)
